Signature: Breast_Turner10_324genes
Species: Homo sapiens
Database: GeneSigDB
Description: Supplementary Table 7a: Genes that were significantly upregulated when gained (Mann-Whitney U test adjusted p<0.05). Abbreviation: MWU  Mann–Whitney U-test.
Tissue: Breast
Study organism: Human
Platform: Custom cDNA Array
Source paper: PMID 20101236, SuppTable7a1

Genes (275):
NUDT5, DAO, MAFG, MEF2A, NFIA, SSPN, PAWR, PATJ, TTC17, ERP27, HECTD3, KIF21A, ISCU, VPS4B, BLTP1, TMEM33, POLG, MBNL2, KLHL3, GRHPR, MSI2, SEC14L1, NPTN, CASP6, ZNF384,
TAF5L, OGG1, IFT54, METTL13, ATPSCKMT, SART3, MRPL45, KDM5A, CAT, RAD51AP1, DDX28, CIMAP2, YEATS2, IPO8, CWC15, FXR1, NDUFA9, HCN4, LRRC45, RPL39L, TOPBP1, USP6NL, H3-3B, TARS1, GPS1,
NIPBL, SMARCA5, TGDS, STOML2, SUMO2, SLC39A11, RPL23, INTS8, LRFN1, AP3S2, LPCAT3, SCOC, TUBD1, SH3GLB1, TBCCD1, FANCI, UMPS, POLR2H, RPP38, FAM234B, DDX47, GDPD1, MRPL58, TIGAR, XG,
THOC7, NARF, TM9SF2, NEO1, SS18L2, ZNF346, DDX54, NSUN6, SLC26A11, GAB1, MGST1, PHB2, RMND5B, CPT2, PGS1, TBCD, MRPL46, YBX3, ZC3H11A, STBD1, DNAJC19, NOB1, FBXO21, FN3KRP, ZNF302,
GPR180, SRP68, ING4, BTBD10, UNG, GGACT, THUMPD3, ERCC5, GARIN6, DDX52, AGTPBP1, ATP5F1C, YME1L1, BTBD1, CREBL2, BIRC2, ACOX1, SENP2, POLR1E, TULP3, STT3B, ETNK1, ETV6, UTP23, PSMA4,
PTK2, BEND2, PANK4, PEX5, DAP, CRBN, USP38, MRPS11, MORF4L1, DCP1B, ALG6, COPB1, DYNC1LI1, IDH3A, PARL, FYTTD1, DDX19A, USP5, SAP30BP, NRDC, EIF4A3, LRRC42, LRP8, ECT2, CAPRIN1,
MRPL51, ATP13A3, HEATR6, CLTC, RAD21, TBC1D9B, MRPL38, UBR5, SKIC8, ZNF7, CDH1, TSHZ1, DUS1L, ABHD13, USP53, LSG1, GYG1, PIK3C3, EXOSC9, CD9, MS4A2, CHSY1, PICALM, ETFRF1, PEX12,
PDCD10, FBH1, KIN, STK24, OR9I1, STRAP, PRPF18, TAF15, SF3B3, PASK, CZIB, ERC1, PRMT7, CMAS, TOP2B, ARSD, MRPS31, DHCR24, FOXJ2, NOP2, IPO5, CDC16, RFC4, VIRMA, FANCD2,
NOAZFP, EIF3M, VPS4A, TAPBPL, IPO13, ZNF354A, GDI2, TM4SF1, ADPGK, ARF1, TXNL4A, ITFG2, SBF2, NDUFA10, POP4, CAMK2D, CLTA, NUP85, ZCCHC7, CEP78, MRPS35, TRIM37, ARL8B, BORCS5, IREB2,
HEBP1, CORO1C, UPF2, DERA, AARS1, NCAPD2, VCF1, EMG1, ZNF706, TMTC4, GTPBP4, LRRFIP2, LMNTD1, MAPK9, CHMP4C, NGLY1, RPL19, CLEC7A, MLF2, FBXO22, UGT3A1, C12orf57, ACACA, DLG1, PAK1,
MTMR12, ASB13, CDS1, SMPD3, PSMD3, RCCD1, PHF20L1, RPL7, ZNF622, SPIDR, LRRFIP1, DNAJB11, RAF1, BIRC5, PTPRO, ADIPOR2, CMBL, LTBR, DYRK4, PGRMC2, CAPN10, TATDN2, PSMB3, MAPKAPK2, COMMD6
